Gene set: abnormal podocyte slit diaphragm morphology
Species: Mus musculus (genes given as human orthologs)
Database: Harmonizome dataset MPO Gene-Phenotype Associations
Description: any structural anomaly of the thin membrane that covers the podocyte filtration slit which allows small molecules such as water, glucose, and ionic salts to pass through while retaining larger macromolecules in the bloodstream (Mammalian Phenotype Ontology, MP_0008060)
Link: http://www.informatics.jax.org/searches/Phat.cgi?id=MP:0008060
Set type: phenotype
Association: gene-phenotype associations from phenotyping studies of knockout mice
Measurement: association by various assays depending on phenotype

Genes (8):
- LMX1B (LIM homeobox transcription factor 1 beta)
- CD151 (CD151 molecule (Raph blood group))
- HPRT1 (hypoxanthine phosphoribosyltransferase 1)
- NPHS2 (NPHS2 stomatin family member, podocin)
- PODXL (podocalyxin like)
- NPHS1 (NPHS1 adhesion molecule, nephrin)
- FOXC2 (forkhead box C2)
- DDR1 (discoidin domain receptor tyrosine kinase 1)
